GO term: calcium-mediated signaling
Species: Rattus norvegicus
Database: Gene Ontology annotations
Description: Any intracellular signal transduction in which the signal is passed on within the cell via calcium ions.
Identifier: GO:0019722
Synonyms: calcium ion signaling; calcium signaling; calcium signalling; calcium-mediated signalling
Parent terms: is a intracellular signaling cassette
Child terms with annotated genes: regulation of cardiac muscle contraction by calcium ion signaling (30); regulation of skeletal muscle contraction by calcium ion signaling (9); CAMKK-AMPK signaling cascade (7); calcineurin-mediated signaling (25)
Aspect: biological process
Evidence codes: IBA biological aspect of ancestor; IDA direct assay; IEA electronic annotation; IEP expression pattern; IMP mutant phenotype; ISO sequence orthology; ISS sequence or structural similarity; NAS non-traceable author statement; TAS traceable author statement

Genes annotated directly (29):
- Avpr1a (arginine vasopressin receptor 1A): involved in, IMP PMID:12088846
- C3ar1 (complement C3a receptor 1): acts upstream of or within positive effect, ISO
- Cacna1d (calcium voltage-gated channel subunit alpha1 D): involved in, IDA PMID:7479909
- Camk1g (calcium/calmodulin-dependent protein kinase IG): involved in, NAS PMID:12753081
- Ccr5 (C-C motif chemokine receptor 5): involved in, IBA; ISO
- Ccr6 (C-C motif chemokine receptor 6): involved in, IBA; ISO
- Cxcr3 (C-X-C motif chemokine receptor 3): involved in, IDA PMID:10825390; IBA
- Cxcr4 (C-X-C motif chemokine receptor 4): acts upstream of or within, ISO | involved in, IBA
- Drd1 (dopamine receptor D1): involved in, IDA PMID:14983054
- Ednrb (endothelin receptor type B): involved in, ISS; IEA; ISO
- Gna15 (G protein subunit alpha 15): acts upstream of or within positive effect, ISO
- Grm1 (glutamate metabotropic receptor 1): involved in, IDA PMID:15229243
- Hpca (hippocalcin): involved in, IEP PMID:20704590
- Kiss1r (KISS1 receptor): involved in, IMP PMID:16222076
- Lat2 (linker for activation of T cells family, member 2): involved in, IBA; ISO
- Lrrc15 (leucine rich repeat containing 15): involved in, IDA PMID:15229243
- Ncald (neurocalcin delta): acts upstream of or within, ISO | involved in, IBA
- Necab2 (N-terminal EF-hand calcium binding protein 2): involved in, NAS PMID:12044471
- Oprl1 (opioid related nociceptin receptor 1): acts upstream of or within positive effect, ISO
- P2ry12 (purinergic receptor P2Y12): involved in, IMP (occurs in microglial cell; part of cerebral cortex radial glia-guided migration) PMID:17299767; IMP (occurs in microglial cell; part of cellular response to purine-containing compound; positively regulates phosphatidylinositol 3-kinase/protein kinase B signal transduction; part of cerebral cortex radial glia-guided migration) PMID:18183622
- Ppp1r9b (protein phosphatase 1, regulatory subunit 9B): acts upstream of or within, ISO | involved in, IBA
- Ptgdr2 (prostaglandin D2 receptor 2): acts upstream of or within, ISO | involved in, ISS; ISO
- Rcan1 (regulator of calcineurin 1): involved in, IEA; IBA
- Rcan2 (regulator of calcineurin 2): involved in, IEA; IBA
- Rcan3 (regulator of calcineurin 3): involved in, IEA; IBA
- Ryr2 (ryanodine receptor 2): involved in, ISS; IEA; ISO
- Tnf (tumor necrosis factor): involved in, IDA PMID:12077131
- Tox3 (TOX high mobility group box family member 3): involved in, IDA PMID:19196971
- Vsnl1 (visinin-like 1): involved in, TAS PMID:12445467

Genes annotated directly: involved in, ISO (13):
Agtr1a App Fcgr3a Fkbp1b Fpr2 Lat Nmur1 Pdpk1 Plcg1 Plcg2 Sphk1 Treml1 Trpm4

Genes annotated directly: involved in, IEA (26):
Asic3, Bnip1, Gria1, Gria2, Gria3, Grik1, Grik2, Grik3, Grin1, Grin2a, Grin2b, Grin2d, Itpr1, Itpr2, Itpr3, Mcoln1, Mcoln3, P2rx1, P2rx4, Ryr1, Ryr3, Tpcn1, Trpa1, Trpm2, Trpm8,
Trpv1

Genes annotated directly: involved in, IBA (16):
- Ppp1r9a (protein phosphatase 1, regulatory subunit 9A)
- Samd14 (sterile alpha motif domain containing 14)
- Cx3cr1 (C-X3-C motif chemokine receptor 1)
- Cxcr1 (C-X-C motif chemokine receptor 1)
- Ackr2 (atypical chemokine receptor 2)
- Ccr1l1 (chemokine (C-C motif) receptor 1-like 1)
- Ccr9 (C-C motif chemokine receptor 9)
- Ccr10 (C-C motif chemokine receptor 10)
- Cxcr2 (C-X-C motif chemokine receptor 2)
- Ccr8 (C-C motif chemokine receptor 8)
- Ccr2 (C-C motif chemokine receptor 2)
- Ccr3 (C-C motif chemokine receptor 3)
- Cxcr5 (C-X-C motif chemokine receptor 5)
- Ackr3 (atypical chemokine receptor 3)
- Ccrl2 (C-C motif chemokine receptor like 2)
- Ccr7 (C-C motif chemokine receptor 7)

Genes annotated directly: acts upstream of or within, ISO (15):
Tspan18, Tff2, Ksr2, Ppp3ca, Chrm3, Arpp21, Gprc6a, Atp1a3, Pomc, Homer2, Alms1, Orai1, Bhlha15, Sgcd, Eif2ak3

Genes annotated directly: involved in, IEA; ISO (4):
Lrrk2 Mcu Edn1 Tpcn2

Genes annotated directly: involved in, ISS; ISO (5):
- Defb1 (defensin beta 1)
- Ccl20 (C-C motif chemokine ligand 20)
- Tnfsf11 (TNF superfamily member 11)
- Htr2b (5-hydroxytryptamine receptor 2B)
- Ccl3 (C-C motif chemokine ligand 3)

Further genes annotated to more specific terms (57):
Adgrb2, Akap5, Ank2, Asph, Atp1a2, Atp1b1, Atp2a2, Cacna1c, Calm1, Calm2, Calm3, Calml3, Camk2d, Camkk2, Casq1, Casq2, Clic2, Cp, Cyp19a1, Dmd, Dmpk, Dyrk1a, Fkbp1a, Gstm2, Gstm7,
Gsto1, Hdac4, Irgm, Kcnj11, Kcnj8, Mir133a1, Mir1a-1, Nfam1, Nfat5, Nfatc1, Nfatc2, Nfatc3, Nfatc4, Nr5a1, Nr5a2, Pln, Ppp3cb, Ppp3cc, Ppp3r1, Ppp3r2, Prkaa1, Prkd1, Rem1, Rrad, Slc8a1,
Slc9a1, Tmem38a, Tmem38b, Tnni3, Tprg1l, Trdn, Zmpste24
